Organism: Caenorhabditis elegans
Source: Alliance of Genome Resources disease annotations
Evidence codes: IEA electronic annotation

Associated genes (48):
- cyp-34A7 (CYtochrome P450 family): implicated via orthology, IEA based on CYP2C19 (Hsa)
- C06E8.5 (Lipid-binding serum glycoprotein C-terminal domain-containing protein): marker via orthology, IEA based on LBP (Hsa)
- cyp-35B2 (CYtochrome P450 family): implicated via orthology, IEA based on CYP2C19 (Hsa)
- cyp-34A8 (CYtochrome P450 family): implicated via orthology, IEA based on CYP2C19 (Hsa)
- cyp-34A1 (CYtochrome P450 family): implicated via orthology, IEA based on CYP2C19 (Hsa)
- cyp-33C8 (CYtochrome P450 family): implicated via orthology, IEA based on CYP2C19 (Hsa)
- let-756 (Protein let-756): implicated via orthology, IEA based on FGF2 (Hsa)
- cyp-33B1 (CYtochrome P450 family): implicated via orthology, IEA based on CYP2C19 (Hsa)
- cyp-33C12 (CYtochrome P450 family): implicated via orthology, IEA based on CYP2C19 (Hsa)
- cyp-33C7 (CYtochrome P450 family): implicated via orthology, IEA based on CYP2C19 (Hsa)
- cyp-33E1 (CYtochrome P450 family): implicated via orthology, IEA based on CYP2C19 (Hsa)
- C55C3.1 (BPI2 domain-containing protein): marker via orthology, IEA based on LBP (Hsa)
- cyp-35A4 (CYtochrome P450 family): implicated via orthology, IEA based on CYP2C19 (Hsa)
- T19C3.5 (LBP/BPI/CETP family protein): marker via orthology, IEA based on BPI (Hsa), LBP (Hsa)
- cyp-34A9 (CYtochrome P450 family): implicated via orthology, IEA based on CYP2C19 (Hsa)
- cyp-33C1 (CYtochrome P450 family): implicated via orthology, IEA based on CYP2C19 (Hsa)
- cht-1 (putative endochitinase): implicated via orthology, IEA based on Chit1 (Rno) | marker via orthology, IEA based on Chia (Rno)
- cyp-35B1 (CYtochrome P450 family): implicated via orthology, IEA based on CYP2C19 (Hsa)
- cyp-23A1 (CYtochrome P450 family): implicated via orthology, IEA based on CYP2C19 (Hsa)
- cyp-35B3 (CYtochrome P450 family): implicated via orthology, IEA based on CYP2C19 (Hsa)
- dach-1 (CYtochrome P450 family): implicated via orthology, IEA based on CYP2C19 (Hsa)
- cyp-36A1 (putative cytochrome P450 CYP36A1): implicated via orthology, IEA based on CYP2C19 (Hsa)
- cyp-33C9 (CYtochrome P450 family): implicated via orthology, IEA based on CYP2C19 (Hsa)
- cyp-33C3 (CYtochrome P450 family): implicated via orthology, IEA based on CYP2C19 (Hsa)
- F01G10.10 (BPI2 domain-containing protein): marker via orthology, IEA based on LBP (Hsa)
- cyp-35A3 (CYtochrome P450 family): implicated via orthology, IEA based on CYP2C19 (Hsa)
- cyp-35C1 (CYtochrome P450 family): implicated via orthology, IEA based on CYP2C19 (Hsa)
- cyp-35D1 (putative cytochrome P450 cyp-35D1): implicated via orthology, IEA based on CYP2C19 (Hsa)
- cyp-35A5 (CYtochrome P450 family): implicated via orthology, IEA based on CYP2C19 (Hsa)
- ZC513.2 (Lipid-binding serum glycoprotein C-terminal domain-containing protein): marker via orthology, IEA based on BPI (Hsa)
- cyp-34A5 (CYtochrome P450 family): implicated via orthology, IEA based on CYP2C19 (Hsa)
- cyp-34A6 (CYtochrome P450 family): implicated via orthology, IEA based on CYP2C19 (Hsa)
- C06G1.1 (Lipid-binding serum glycoprotein C-terminal domain-containing protein): marker via orthology, IEA based on BPI (Hsa)
- cyp-33E2 (CYtochrome P450 family): implicated via orthology, IEA based on CYP2C19 (Hsa)
- cyp-33D3 (CYtochrome P450 family): implicated via orthology, IEA based on CYP2C19 (Hsa)
- cyp-34A2 (CYtochrome P450 family): implicated via orthology, IEA based on CYP2C19 (Hsa)
- cyp-33C2 (CYtochrome P450 family): implicated via orthology, IEA based on CYP2C19 (Hsa)
- cyp-35A2 (CYtochrome P450 family): implicated via orthology, IEA based on CYP2C19 (Hsa)
- rme-4 (UDENN domain-containing protein): implicated via orthology, IEA based on DENND1B (Hsa)
- cyp-33C4 (CYtochrome P450 family): implicated via orthology, IEA based on CYP2C19 (Hsa)
- cyp-33C5 (CYtochrome P450 family): implicated via orthology, IEA based on CYP2C19 (Hsa)
- cyp-33A1 (CYtochrome P450 family): implicated via orthology, IEA based on CYP2C19 (Hsa)
- cyp-33C11 (CYtochrome P450 family): implicated via orthology, IEA based on CYP2C19 (Hsa)
- cyp-33D1 (CYtochrome P450 family): implicated via orthology, IEA based on CYP2C19 (Hsa)
- cyp-35A1 (CYtochrome P450 family): implicated via orthology, IEA based on CYP2C19 (Hsa)
- C05C9.1 (BPI2 domain-containing protein): marker via orthology, IEA based on BPI (Hsa), LBP (Hsa)
- cyp-33C6 (CYtochrome P450 family): implicated via orthology, IEA based on CYP2C19 (Hsa)
- cyp-34A10 (CYtochrome P450 family): implicated via orthology, IEA based on CYP2C19 (Hsa)

Disease: invasive aspergillosis
An aspergillosis that is a serious fungal infection of the lung with pneumonia caused by Aspergillus, which spreads to other parts of the body through bloodstream in patients with acute leukemia and recipients of tissue transplants. Clinical symptoms include pulmonary nodules and hemorrhage.
Identifier: DOID:0050073
Synonyms: Allergic Bronchopulmonary Mycoses; Allergic Bronchopulmonary Mycosis; Aspergilloses, Lung; Bronchopulmonary Aspergillose; Bronchopulmonary Aspergilloses; Bronchopulmonary Aspergillosis
Parent terms: is a aspergillosis; is a Invasive Fungal Infections
